# procentriole replication complex (GO:0120099)

Organism: Mus musculus
Source: miEAA, GO Annotations indirect mature

microRNAs (20):
mmu-miR-1b-5p, mmu-miR-297b-3p, mmu-miR-3064-5p, mmu-miR-3085-3p, mmu-miR-3087-3p, mmu-miR-3110-5p, mmu-miR-3470b, mmu-miR-34b-3p, mmu-miR-376c-3p, mmu-miR-466a-3p, mmu-miR-466b-3p, mmu-miR-466c-3p, mmu-miR-466d-3p, mmu-miR-466e-3p, mmu-miR-466m-3p, mmu-miR-466o-3p, mmu-miR-466p-3p, mmu-miR-467g, mmu-miR-5125, mmu-miR-5135
